GO term: potassium ion transport
Species: Drosophila melanogaster
Database: Gene Ontology annotations
Description: The directed movement of potassium ions (K+) into, out of or within a cell, or between cells, by means of some agent such as a transporter or pore.
Identifier: GO:0006813
Synonyms: cellular potassium ion transport
Parent terms: is a metal ion transport
Child terms with annotated genes: potassium ion transmembrane transport (55)
Aspect: biological process
Evidence codes: IDA direct assay; IEA electronic annotation; IMP mutant phenotype; ISS sequence or structural similarity; NAS non-traceable author statement; TAS traceable author statement

Genes annotated directly (17):
- slo (slowpoke): involved in, IDA PMID:10234050; NAS PMID:10798390; IDA PMID:8973172; IDA PMID:9502797; 2 more
- SK (small conductance calcium-activated potassium channel): involved in, IMP PMID:21957252; IEA; ISS
- Shawl (Shaw-like): involved in, IEA; ISS
- Ncc69 (sodium chloride cotransporter 69): involved in, IDA PMID:19828839; IMP PMID:25086033
- Shaw (Shaker cognate w): involved in, TAS PMID:10798390; IEA; ISS
- sei (seizure): involved in, NAS PMID:10798390; IEA; ISS
- eag (ether a go-go): involved in, TAS PMID:10798390; IEA
- Shal (Shaker cognate l): involved in, TAS PMID:10798390; IEA
- Irk2 (Inwardly rectifying potassium channel 2): involved in, IDA PMID:11964404; IEA
- pyx (pyrexia): involved in, IDA PMID:15731759
- KCNQ (KCNQ potassium channel): involved in, IDA PMID:21915266; IEA
- Shab (Shaker cognate b): involved in, TAS PMID:10798390; IEA
- Irk1 (Inwardly rectifying potassium channel 1): involved in, IDA PMID:11964404; IEA
- Elk (Eag-like K[+] channel): involved in, NAS PMID:10798390; IEA; ISS
- SLO2 (slowpoke 2): involved in, IEA; ISS
- Sh (Shaker): involved in, TAS PMID:10798390; IEA
- Irk3 (Inwardly rectifying potassium channel 3): involved in, IEA; ISS PMID:11964404

Genes annotated directly: involved in, IEA (10):
CG11703, Ih, JYalpha, nrv1, nrv2, CG5250, nrv3, CG33310, Atpalpha, Hk

Further genes annotated to more specific terms (29):
- Nha2 (Na[+]/H[+] hydrogen antiporter 2)
- CG34396 (uncharacterized protein)
- CG12061 (uncharacterized protein)
- zyd (zydeco)
- CG42594 (uncharacterized protein)
- CG1824 (uncharacterized protein)
- CG42340 (uncharacterized protein)
- sand (sandman)
- CG10864 (uncharacterized protein)
- Task7 (TWIK-related acid-sensitive K[+] channel 7)
- CG1090 (uncharacterized protein)
- Nckx30C (Nckx30C)
- Nhe3 (Na[+]/H[+] hydrogen exchanger 3)
- CG5989 (uncharacterized protein)
- kcc (kazachoc)
- NKCC (sodium potassium chloride cotransporter)
- Nhe1 (Na[+]/H[+] hydrogen exchanger 1)
- CG1688 (uncharacterized protein)
- galene (galene)
- CG33061 (uncharacterized protein)
- Nhe2 (Na[+]/H[+] hydrogen exchanger 2)
- Ork1 (Open rectifier K[+] channel 1)
- CG4239 (uncharacterized protein)
- CG10413 (uncharacterized protein)
- Task6 (TWIK-related acid-sensitive K[+] channel 6)
- CG43155 (uncharacterized protein)
- CG12773 (uncharacterized protein)
- CG17167 (uncharacterized protein)
- Letm1 (Leucine zipper and EF-hand containing transmembrane protein 1)
